# heparin cofactor II deficiency

Organism: Rattus norvegicus
Source: Alliance of Genome Resources disease annotations
Evidence codes: IEA electronic annotation

A thrombophilia characterized by increased risk of thromboembolism that has material basis in heterozygous mutation in the HCF2 gene on chromosome 22q11.21.

Associated genes (1):
- Serpind1 (serpin family D member 1): implicated via orthology, IEA based on SERPIND1 (Hsa)

Identifier: DOID:0111901
Synonyms: HCF 2 deficiency; HCF2 deficiency; HCF II deficiency; SERPIND1-RELATED CONDITION; susceptibility to thrombophilia due to heparin cofactor II deficiency; THPH10
Parent terms: is a autosomal dominant disease; is a thrombosis; is a thrombophilia
